# Prolonged bleeding following circumcision

Organism: Homo sapiens
Source: Human Phenotype Ontology gene annotations

Bleeding that persists for a longer than usual time following circumcision.

Genes with this phenotype in their diseases (15):
- F13A1 (coagulation factor XIII A chain): Congenital factor XIII deficiency (ORPHA:331, occasional)
- F13B (coagulation factor XIII B chain): Congenital factor XIII deficiency (ORPHA:331, occasional)
- F2 (coagulation factor II, thrombin): Congenital factor II deficiency (ORPHA:325, occasional)
- F5 (coagulation factor V): Congenital factor V deficiency (ORPHA:326, occasional)
- F8 (coagulation factor VIII): Severe hemophilia A (ORPHA:169802, occasional)
- FGA (fibrinogen alpha chain): congenital afibrinogenemia (OMIM:202400, 3/6)
- FGB (fibrinogen beta chain): congenital afibrinogenemia (OMIM:202400, 3/6)
- FGG (fibrinogen gamma chain): congenital afibrinogenemia (OMIM:202400, 3/6)
- GGCX (gamma-glutamyl carboxylase): Hereditary combined deficiency of vitamin K-dependent clotting factors (ORPHA:98434, occasional)
- ITGA2B (integrin subunit alpha 2b): Glanzmann thrombasthenia (ORPHA:849, frequent)
- ITGB3 (integrin subunit beta 3): Glanzmann thrombasthenia (ORPHA:849, frequent)
- LMAN1 (lectin, mannose binding 1): Combined deficiency of factor V and factor VIII (ORPHA:35909, frequent)
- MCFD2 (multiple coagulation factor deficiency 2, ER cargo receptor complex subunit): Combined deficiency of factor V and factor VIII (ORPHA:35909, frequent)
- RBM8A (RNA binding motif protein 8A): thrombocytopenia-absent radius syndrome (OMIM:274000, 1/1)
- VKORC1 (vitamin K epoxide reductase complex subunit 1): Hereditary combined deficiency of vitamin K-dependent clotting factors (ORPHA:98434, occasional)

Identifier: HP:0030137
Parent terms: is a Prolonged bleeding following procedure
